Regulator: Bmi1 (Bmi1 proto-oncogene, polycomb ring finger)
Species: Mus musculus
Database: RegNetwork

Targets (28):
Bap1, Bmi1, Cbfb, Cbx2, Cbx4, Cbx8, Cdkn2a, Dmap1, Dnmt3b, Ezh1, Ezh2, Gata6, Hdac2, Kdm2b, Mph1, Pcgf1, Pcgf6, Phc1, Phc2, Phc3, Rbbp4, Rbbp7, Ring1, Rnf2, Runx1,
Slc11a1, Suz12, Yy1
